Organism: Homo sapiens
Source: ChEA3 tissue library, hematopoietic
Content: genes co-expressed with the factor in samples of this tissue

Co-expressed genes (300):
RP11-298A10.2, RP11-526I8.2, RP11-399N22.3, ZNF135, KRT8P48, RP11-252O18.3, SNX18P23, RP11-757O6.6, SCN4A, RP3-339A18.3, SNX18P26, DEFB110, KRT8P21, RP11-155G14.1, PTGES3P2, TM4SF5, KRT8P36, DDX18P6, RP1-3E10.2, RPS6KC1, LGI4, AKT3, MEIS3P2, AC021876.4, RTP4,
RP3-432I18.1, LIX1L, UBE2Q2P8, CTD-2024I7.1, RP11-200A13.2, TPM3P1, RP4-657E11.10, RP11-343C2.10, FTLP8, SPECC1L, RP11-124L9.6, ZNF430, PIP4K2C, STAT5A, USP31, CTD-2576D5.2, RP11-178D12.2, SETP15, PEX5, RP11-536L3.4, PTPRZ1, CYP2AB1P, TNNI3K, KLRA1P, PGM2L1,
FBXO46, IFITM8P, RPL39P40, ATF1, NRIP1, RP11-430C1.2, CCDC150, RP11-274J15.2, MERTK, RPS10P20, RP11-91A18.1, NT5M, XAF1, PARS2, AC019097.7, SKP1, RP11-520H14.1, RP11-18B3.2, GSTM4, RP5-862P8.2, CACNA1C, PAX4, NIFKP8, RP11-690G19.4, CAPN14,
GUCY1B2, ZKSCAN4, PTGR2, NPM2, RP11-463C8.4, RP11-561N12.5, GIGYF2, SETP6, YTHDF1, RP11-42O15.2, RFFL, DPY19L2P3, RP11-142L1.3, ZFP91-CNTF, AK2P2, CYP19A1, EIF3H, PARP9, IL24, POLD1, ARMCX7P, RP11-332E4.1, PGBD1, GNG3, UBE3D,
RPL31P28, TPM3P6, JKAMP, CTC-454I21.3, ASCC2, PYDC1, RPSAP10, FAM227B, NPM1P17, AC006116.20, RPL7P25, RP11-80H18.3, RPS2P2, LYSET, H1-12P, NEIL2, RPL23AP59, AC009487.6, KRT8P44, BTC, PDE1A, PLRG1, CYCSP2, TSPAN2, DNAJA1P3,
NUTF2P8, INPP1, RPS24P14, AC007394.3, NSMCE2, VTCN1, RP11-163G10.2, LARP4, VDAC2P1, CNOT11, RP11-747H12.7, STAU2, RPL7P61, KLHL31, SDAD1, MED27, RPS20P24, RP11-397P13.6, OR5AN1, RPS3P2, RP11-1029M24.4, CPNE7, OVOL3, SMC6, FXYD3,
ZNF138, UBE2V2P3, LRRC27, TUBG2, WEE1, RCOR3, ARIH2, RPSAP75, MAPK6, RP11-1280N14.3, ASB8, RCC1L, RPL7AP3, RP11-507K13.4, UPK1A, RP11-1008M1.1, PHB1P3, COL6A5, RP11-489M13.1, RP11-196I18.3, SLC17A4, TNFSF12, DHRS2, CD300LG, MTSS1,
ULK4P2, RWDD4, MTPAP, ORC2, NEURL1, ZNF726, NACA2, TMEM14EP, PTPN2, IL13, ZNF439, RPL23P11, RPL12P13, TWNK, ALG9, ECEL1P2, ATP5PB, RP11-496H15.2, CENPL, TMEM238L, RP11-302K17.3, POLI, NBDY, NUDT2, ADGRL3,
EBAG9, CDC5L, SAMD9, RAC1P5, NCOR1P1, FPGT-TNNI3K, RP11-365F18.6, NBR1, ANKMY1, RP11-307O1.1, RUFY2, ZDHHC20, RP11-530A18.1, APIP, AC005480.1, OR10AD1, CRAT, MRPL1, PARGP1, CCDC144CP, IPO11, PPM1D, SMIM10, NUP62CL, NUDT16L2P,
RBISP2, WWTR1, ZSCAN20, EXOSC6, SNU13, EPCAM, MIR1915HG, RP11-708L7.7, DDX19A, SMPD4, RP11-342L8.2, RP3-418A9.3, AIPL1, FAAP20, EXOSC7, NPIPP1, CTC-543D15.1, DNAJC18, RP11-302K17.4, NEK1, RAB40B, SLC20A2, MRPS16P1, NCOR1P3, RP11-278L15.6,
ZNF221, KCNV2, EEF1GP4, RPL15P21, STK25, RANP8, RP4-575N6.2, SLAIN2, RP11-578O24.2, DEFB124, CROCCP5, NMRK1, CHMP2B, ZNF644, RP11-51O6.1, SFPQP1, DPM3, HERC3, EMCN, POU5F1P4, FAM197Y7, MTCO2P33, FGD1, RP4-725G10.3, BAG5,
TMEM74B, RPL7P37, CHUK, ANKRD29, RP11-458I7.1, GET1, OR14A16, CH17-53B9.2, RP11-452D2.2, RAVER2, RPL23AP77, RP11-467L13.4, HSPA8P1, TRAPPC2, SYNE1, USP26, RP11-137N23.1, DHX33, RPS10P2, CLEC20A, RP11-54D18.4, SCTR, DPYSL2, AC016691.2, ARFIP1

Transcription factor: MTERF2 (mitochondrial transcription termination factor 2)
